PD169472
Homo sapiens, Probes & Drugs

Targets (19):
- PSMB11 (proteasome subunit beta 11): biochemical pActivity 7.78
- PSMA8 (proteasome 20S subunit alpha 8): biochemical pActivity 7.78
- PSMA1 (proteasome 20S subunit alpha 1): biochemical pActivity 7.78
- PSMB2 (proteasome 20S subunit beta 2): covalent; biochemical pActivity 7.78
- PSMA4 (proteasome 20S subunit alpha 4): biochemical pActivity 7.78
- PSMA3 (proteasome 20S subunit alpha 3): biochemical pActivity 7.78
- PSMB1 (proteasome 20S subunit beta 1): biochemical pActivity 7.78
- PSMA6 (proteasome 20S subunit alpha 6): biochemical pActivity 7.78
- PSMB10 (proteasome 20S subunit beta 10): biochemical pActivity 7.78
- PSMB3 (proteasome 20S subunit beta 3): biochemical pActivity 7.78
- PSMB4 (proteasome 20S subunit beta 4): biochemical pActivity 7.78
- PSMA7 (proteasome 20S subunit alpha 7): biochemical pActivity 7.78
- PSMA5 (proteasome 20S subunit alpha 5): biochemical pActivity 7.78
- PSMA2 (proteasome 20S subunit alpha 2): biochemical pActivity 7.78
- PSMB9 (proteasome 20S subunit beta 9): biochemical pActivity 7.78
- PSMB6 (proteasome 20S subunit beta 6): biochemical pActivity 7.78
- PSMB7 (proteasome 20S subunit beta 7): biochemical pActivity 7.78
- PSMB5 (proteasome 20S subunit beta 5): biochemical pActivity 7.78
- PSMB8 (proteasome 20S subunit beta 8): biochemical pActivity 7.78
